# nucleolus organizer region

Organism: Bos taurus
Source: Gene Ontology annotations
Aspect: cellular component
Evidence codes: ISS sequence or structural similarity

A region of a chromosome where nucleoli form during interphase, and where genes encoding the largest rRNA precursor transcript are tandemly arrayed.

Genes annotated directly (1):
- SIRT7 (sirtuin 7): located in, ISS

Identifier: GO:0005731
Synonyms: NOR; nucleolus organiser region
Parent terms: is a nucleolar chromatin
